optic lobe neuroepithelial cell
Drosophila melanogaster, FlyBase phenotype annotations (phenotypic class, or the anatomical structure affected)

Symmetrically-dividing stem cell with epithelial properties and a columnar morphology that is a precursor to an optic neuroblast (Egger et al., 2007). These cells increase in number by symmetric divisions during embryonic and larval development (Egger et al., 2007). A small number differentiate into optic neuroblasts during the embryonic stage, while the remainder enter G0 quiescence prior to larval hatching (Hakes et al., 2018). Divisions resume in the first instar (Hakes et al., 2018), followed by differentiation to neuroblasts mainly during the third instar stage (Yasugi et al., 2008).

Identifier: FBbt:00111738
Synonyms: optic lobe NE cell
Parent terms: is a somatic stem cell; is a anterior ectoderm derivative; part of embryonic/larval optic lobe

Genes whose perturbation gives this phenotype (5):
- ds (dachsous): ds<05142> (late third instar larval stage) PMID:25074684
- mnb (minibrain): mnb<d419> (larval stage) PMID:39271109
- Optix (optix): Optix<1> (late third instar larval stage, somatic clone) PMID:25074684
- shg (shotgun): shg<1> (late third instar larval stage, somatic clone) PMID:25074684
- Shmt (Serine hydroxymethyl transferase): Shmt<m3-5> (decreased number, larval stage) PMID:36896963
